Parkinson's disease 15
Mus musculus, Alliance of Genome Resources disease annotations

An early-onset Parkinson's disease that has material basis in mutation in the FBXO7 gene on chromosome 22q12.3.

Identifier: DOID:0060372
Synonyms: autosomal recessive early-onset Parkinson's disease 15; autosomal recessive early-onset Parkinson disease 15; pallido-pyramidal disease; pallido-pyramidal syndrome; pallidopyramidal syndrome; PARK15
Parent terms: is a autosomal recessive disease; is a early-onset Parkinson's disease; is a syndrome; is a blepharospasm
Evidence codes: IEA electronic annotation

Associated genes (1):
- Fbxo7 (F-box protein 7): implicated via orthology, IEA based on FBXO7 (Hsa)
